Organism: Arabidopsis thaliana
Source: Gene Ontology annotations
Aspect: biological process
Evidence codes: IDA direct assay; IEA electronic annotation

Genes annotated directly (4):
- MMZ1 (MMS ZWEI homologue 1): acts upstream of or within, IDA PMID:18178771 | involved in, IEA
- MMZ2 (MMS ZWEI homologue 2): acts upstream of or within, IDA PMID:18178771 | involved in, IEA
- MMZ3 (MMS ZWEI homologue 3): acts upstream of or within, IDA PMID:18178771 | involved in, IEA
- UEV1D-4 (ubiquitin E2 ): acts upstream of or within, IDA PMID:18178771 | involved in, IEA

GO term: positive regulation of protein polyubiquitination
Any process that activates or increases the frequency, rate or extent of protein polyubiquitination.
Identifier: GO:1902916
Synonyms: positive regulation of protein polyubiquitinylation; positive regulation of protein polyubiquitylation; up regulation of protein polyubiquitination; up regulation of protein polyubiquitinylation; up regulation of protein polyubiquitylation; up-regulation of protein polyubiquitination
Parent terms: is a positive regulation of protein ubiquitination; is a regulation of protein polyubiquitination
Regulates: positively regulates protein polyubiquitination
